# GOBP_POSITIVE_REGULATION_OF_SMOOTH_MUSCLE_CELL_APOPTOTIC_PROCESS

Organism: Homo sapiens
Source: MSigDB 2026.2.Hs, GO biological process

positive regulation of smooth muscle cell apoptotic process

Members (17):
- MIR1-1 (microRNA 1-1)
- BAG1 (BAG cochaperone 1)
- MIR28 (microRNA 28)
- MFN2 (mitofusin 2)
- SOD2 (superoxide dismutase 2)
- IFNG (interferon gamma)
- CDKN2A (cyclin dependent kinase inhibitor 2A)
- IL12B (interleukin 12B)
- MIR24-1 (microRNA 24-1)
- MIR140 (microRNA 140)
- IL12A (interleukin 12A)
- FOXO1 (forkhead box O1)
- STUB1 (STIP1 homology and U-box containing protein 1)
- E2F3 (E2F transcription factor 3)
- PDCD4 (programmed cell death 4)
- ADCY10 (adenylate cyclase 10)
- PPARG (peroxisome proliferator activated receptor gamma)

Exact source: GO:0034393
